microRNA set: GO0051259 protein oligomerization
Species: Homo sapiens
Database: miEAA, miRWalk GO mature

microRNAs (74):
hsa-miR-18a-3p hsa-miR-34a-5p hsa-miR-192-5p hsa-miR-15b-5p hsa-miR-625-5p hsa-miR-340-5p hsa-miR-505-5p hsa-miR-505-3p hsa-miR-296-3p hsa-let-7g-5p hsa-miR-93-5p hsa-miR-30a-5p hsa-miR-199a-3p hsa-miR-423-3p hsa-miR-183-5p hsa-miR-132-3p hsa-miR-24-3p hsa-miR-146b-5p hsa-miR-126-3p hsa-miR-1226-3p hsa-miR-23b-3p hsa-miR-193b-3p hsa-miR-421 hsa-miR-148b-3p hsa-miR-615-3p
hsa-miR-335-5p hsa-miR-93-3p hsa-miR-92b-3p hsa-miR-342-3p hsa-let-7b-5p hsa-miR-504-5p hsa-let-7a-5p hsa-miR-122-5p hsa-miR-320a-3p hsa-miR-328-3p hsa-miR-744-5p hsa-miR-125b-5p hsa-miR-98-5p hsa-miR-488-5p hsa-miR-598-3p hsa-miR-375-3p hsa-miR-26b-5p hsa-miR-100-5p hsa-miR-423-5p hsa-miR-15a-5p hsa-miR-146a-5p hsa-miR-877-3p hsa-miR-29c-3p hsa-miR-330-5p hsa-miR-221-3p
hsa-miR-215-5p hsa-miR-106b-5p hsa-miR-150-5p hsa-miR-125a-5p hsa-miR-484 hsa-miR-21-5p hsa-miR-25-3p hsa-miR-1180-3p hsa-miR-204-5p hsa-miR-33a-5p hsa-miR-296-5p hsa-miR-124-3p hsa-miR-149-5p hsa-miR-1-3p hsa-miR-222-3p hsa-miR-29a-3p hsa-miR-206 hsa-mir-186 hsa-miR-331-3p hsa-miR-365a-3p hsa-miR-92a-3p hsa-miR-17-5p hsa-miR-185-5p hsa-miR-186-5p
